Organism: Xenopus laevis
Source: Gene Ontology annotations
Aspect: cellular component
Evidence codes: IEA electronic annotation; ISS sequence or structural similarity

Genes annotated directly (4):
- clp1.L: part of, IEA
- cpsf6.S: part of, ISS
- nudt21.L (nudix hydrolase 21 L homeolog): part of, IEA; ISS
- pcf11.S: part of, IEA

Further genes annotated to more specific terms (10):
cpsf4l.S, csnk1a1.L, cpsf2.S, cpsf3.S, cpsf2.L, cpsf3.L, cpsf4.L, cpsf4.S, cstf1.L, cstf1.S

GO term: mRNA cleavage factor complex
Any macromolecular complex involved in cleavage or polyadenylation of mRNA molecules.
Identifier: GO:0005849
Parent terms: is a nuclear protein-containing complex
Child terms with annotated genes: mRNA cleavage and polyadenylation specificity factor complex (8); mRNA cleavage stimulating factor complex (2)
